Organism: Homo sapiens
Source: Harmonizome dataset PFOCR Pathway Figure Associations 2024
Set type: pathway
Association: protein-pathway associations extracted from figures in published literature
Measurement: association by literature curation

Genes (14):
- AMOT (angiomotin)
- APC (APC regulator of Wnt signaling pathway)
- AREG (amphiregulin)
- CTNNB1 (catenin beta 1)
- JAG1 (jagged canonical Notch ligand 1)
- LATS1 (large tumor suppressor kinase 1)
- LATS2 (large tumor suppressor kinase 2)
- MST1 (macrophage stimulating 1)
- NF2 (NF2, moesin-ezrin-radixin like (MERLIN) tumor suppressor)
- NLK (nemo like kinase)
- OGT (O-linked N-acetylglucosamine (GlcNAc) transferase)
- PTPN14 (protein tyrosine phosphatase non-receptor type 14)
- RHO (rhodopsin)
- VGLL4 (vestigial like family member 4)

Set: PMC10138709__F5
Hippo pathway and its crosstalk with other signalling pathways (Pathway Figure Optical Character Recognition, )
Study: PMC10138709
Link: https://pfocr.wikipathways.org/figures/PMC10138709__F5.html
